# ONECUT2 (one cut homeobox 2)

Organism: Homo sapiens
Source: ChEA3 tissue library, muscle
Content: genes co-expressed with the factor in samples of this tissue

Co-expressed genes (300):
PCDH15, TEX15, CCNYL2, CCDC144NL, ZNF479, ZYG11A, RGS8, ORC6, BOD1L2, DNAH6, XRCC2, SPC25, ESCO2, RGS21, DNAH8, POTEI, HNRNPA1P54, NF1P6, ANKRD20A8P, NXF2B, FIRRM, CTD-2160D9.1, AC010091.1, MTBP, AGGF1P2,
SNTG1, CSMD1, RP4-791C19.1, SDAD1P2, RP11-64C12.3, TBC1D32, GNGT1, CDH7, RP11-1134I14.2, MMS22L, COL6A5, NXPH1, RAB6C-AS1, NBPF6, SLITRK5, CTB-95D12.1, RAB39A, MTND5P30, UNC80, OSBPL9P1, RP11-341D18.2, AC105342.1, GOLGA8CP, RP11-566K19.8, ROCK1P1,
PCLO, ST8SIA3, RP11-296E7.1, PCSK5, FOXD4L5, RP11-313J2.1, UGT8, HTR2C, GABRG1, MAGEA10, ZNF72BP, TOPAZ1, OR2H1, GRIN2B, ANKRD31, DDX18, CFAP65, REXO1L1P, TCP10L3, TDRD15, ZNF355P, CDC27P3, DSG4, RP1-274L7.4, MTND4P27,
GRID2, LRTM3, ANKRD26P1, HHLA1, PACRGL, MGAT4D, USP17L11, RFX4, VN2R3P, ABCC13, CDC27P1, GPRC6A, MORC1, SSX6P, KSR2, ABCA13, GABRG3, RP11-448K10.1, NME7, CSMD3, MC2R, AC008565.1, GOLGA8F, SKINT1L, LRRIQ1,
TAF1L, SPATA31D5P, MORC4, AC008132.13, OR11A1, PIWIL1, EXD1, TBC1D8B, DLGAP2, DCDC1, GRAMD4P3, CHIAP2, GS1-54N10.1, C18orf63, CYSLTR1, SLCO1A2, OFCC1, ATP5MGL, SPATA33, CFHR5, RAD51AP2, MRE11P1, SVOPL, CCR6, ANKRD20A3P,
AMER2, RP11-526D8.7, OR4A14P, GRM5, BAGE2, OTP, FAM9B, PPIAL4G, TMEM45A, RP11-626K17.5, ARHGAP42P5, HTN1, USH2A, TMCO5A, LDHAL6CP, CFAP54, CNGB3, MROH2B, PPEF1, BRS3, VN1R7P, RP11-331G2.6, JAKMIP2, NBEAP1, BLOC1S6,
ELAVL4, GABRR3, RP11-536C10.10, GNRHR2, HYDIN, NOS2P3, SMC1B, MAB21L3, USP33, THRAP3P1, CUBNP1, RP11-241F15.3, CFHR4, ARMC3, CCDC73, SLC15A5, C1orf141, FTO, ADGRG4, C8orf34, PHKBP1, AC009299.4, STPG2, ST18, TTF2,
FAM111B, GABRA1, MUC7, MIPOL1, DCC, VAX1, UGT2A1, SCML4, ORC4, ASB3, TCHH, XKR7, PABPC1P13, CEP43, TBC1D29P, EXOSC2, SPAG17, ADAM7, DNAH7, RGSL1, XKR9, TMEM239, ODF2L, KCTD19, CT476828.21,
CT476828.5, ZNF804B, KIF4B, DNTTIP2, SAGE4P, ANKRD30BP2, ASTN2, ANKRD36BP2, ACTR3BP2, RP11-267C16.2, DCAF8L2, KMO, RP11-153M7.3, ADAM18, CTAGE13P, TEX11, RP11-536C10.26, SRD5A1, DACH2, TMEM212, TRPC5, KCNJ15, SEMG2, GLYATL1, TEX13C,
SLC9A4, OR52A1, CTD-2311M21.2, ZNF695, PIK3C2G, KPNA5, GABRA3, LRRC9, PAK5, TCTN1, CCDC150, RP11-574M7.1, WBP11P1, HRG, CHRNA7, OPRM1, POTEC, NPB, SFTPB, AP1M1, CALB1, RP11-460G11.2, GALNTL5, SCD5, PARP15,
HERC2P8, TRABD2A, CCDC169, CCDC122, ANKRD30A, LPA, RP11-308D16.2, HCFC2P1, KCNV1, EFCAB6, HERC2P5, FCRL4, GPR12, SALL1P1, RP11-407P18.1, AC009541.1, RP11-342F21.1, PCDHA4, OR4F17, LUZP2, MTCO1P1, GABRG2, AC125634.1, AC005281.1, ADAD1,
ADAM2, KLRD1, TEX28, PLA2G4D, NOL4, BCLAF1P1, C4orf36, GRM4, MOBP, SUCLG2P4, GXYLT1P3, SULT1B1, TTLL9, ATP5F1AP10, SLC7A9, AP001425.14, TCP11X2, ZSCAN30, HTN3, HAUS6P2, WDPCP, RP13-395E19.4, ZAN, SCGB3A2, AC018717.2
